Atriplex nummularia: curated Gene Ontology annotations
Source: UniProt-GOA
Evidence codes: ISS sequence or structural similarity

methionine adenosyltransferase activity (molecular function, GO:0004478)
- SAMS3 (S-adenosylmethionine synthase 3): enables, ISS
- SAMS4 (S-adenosylmethionine synthase 4): enables, ISS
- SAMS2 (S-adenosylmethionine synthase 2): enables, ISS
- SAMS1 (S-adenosylmethionine synthase 1): enables, ISS
